# GATA4 (GATA binding protein 4)

Organism: Homo sapiens
Source: ChEA3 tissue library, endocrine glands
Content: genes co-expressed with the factor in samples of this tissue

Co-expressed genes (300):
DNAJC19P1, AC004129.9, BOLA3P3, PPIAP23, RPL35P4, LEFTY2, GS1-21A4.2, RP11-486O13.3, DQX1, MTND4P4, AF121897.4, ZNF92, RTN4IP1, RP11-453D16.2, TWIST2, RP11-8P13.1, POTEB, RP11-126O22.9, IPPKP1, U66059.29, PSMD8P1, RP1-56K13.6, PRSS59P, OR7E104P, RP11-748L13.7,
RP11-813P10.2, CCR12P, RP11-417J1.3, MTND4P5, OR5F1, TEDDM2P, CTD-3107M8.1, PTGER4P2, MTND1P27, RP11-83M16.1, CBX1P3, FABP5P1, RP11-748L13.2, RPS20P5, GLYATL2, WRAP73, KRTAP10-6, RP4-603I14.3, CIR1P1, RP4-654H19.2, BTF3L4P4, AC004980.8, RP11-550C4.4, PRR25, RPL37P1,
OR1K1, PPIAP27, SPCS2P1, RP11-368J22.2, RP11-169K17.2, RP11-777B9.4, SAGE4P, GABRB1, CTD-2528L19.3, EIF4BP8, MIX23P1, DRD5, AC133141.1, RAET1E, LLNLR-271C9.1, SP3P, SNRPGP10, MEX3A, OR52N4, RPL17P26, CH17-8C20.5, RP11-404P21.8, RP11-401N16.2, RPL35AP32, RP11-49G2.4,
VWA3B, TTLL2, TMEM270, CBX1P1, RP11-380G5.3, CALHM5, TSGA10IP, CFL1P6, AC108448.2, RPSAP66, TXNDC2, RP11-432F4.2, RP11-167N24.3, RP11-365H23.1, RPS18P6, HNRNPA1P65, RNASE13, RP4-725G10.3, ADH5P4, RP11-172F4.2, NIFKP3, GPR63, RP11-165H4.2, RHBDF1P1, RPL37AP1,
AC109829.2, NTSR1, RP11-603J24.7, RP11-398J16.1, CTD-3214H19.12, RAD23BP1, CFAP52, RP11-752P2.2, OSTCP1, RP11-12A20.7, CYP2AB1P, RPS26P35, SPDYE19P, RPS27AP2, CTD-2515H24.1, RP11-21G15.1, RPL12P15, RP1-140K8.2, BOLA2P2, RPL17P25, ARX, RPL23AP38, AGGF1P8, ZNF426, SMIM12,
CTB-31N19.4, SYCE2, RPL36AP29, MYL12BP1, OR8S1, RPS3AP14, RP11-298C3.2, RPGR, PMCHL1, DCP1B, MUCL1, OR7A17, RPS3AP43, RPL7AP3, AC080125.1, RP11-305L7.5, EYS, FKBP6, ADAM8, RPS19P1, NXNL1, SAMM50, RP11-379B18.1, PABIR1, GXYLT1P5,
TSSK6, RDH14, AC138517.6, PFN4, RPL35P2, RP11-318A15.7, MATN4, WASHC2EP, FOXH1, RP11-629F19.1, RP11-849F2.10, RP11-203I2.2, TSPAN6, SPDYE9, HTR7P1, PGM2, RP4-781L3.1, PI3, TARM1, RPL5P14, ALMS1P1, CTC-444N24.9, NUP210L, RP11-360D2.2, SNAPC5,
PCDHGA1, CST2, CDC7, AC008810.1, AL135745.1, RP11-20I20.1, CNGA4, HENMT1, HNRNPA3P7, RPS11P6, AC010412.1, AC022405.1, ACP3, RP11-510M2.7, SNAI2, NFE2L3P1, RP11-520H14.1, DNM1P46, LRRC71, RP11-262D11.2, RP11-342F17.2, WASHC2FP, RP11-221H10.2, GNPDA2, JPH4,
NPM1P31, RP11-8J23.1, OTOG, RPL37AP8, SYT3, LAMTOR3P2, SOX8, HNRNPA1P56, AC073551.1, DYNLT4, EID2B, RPL37P23, RP11-390F4.2, EXO5, CTC-329H14.1, RP11-364M6.1, ANXA8, ZBED8L, BLK, CTD-2207O23.10, SNX24, CPHL1P, RP11-70F11.2, RPL5P35, MAP1A,
PFN1P11, LCMT1, RP11-809N15.3, RPL21P42, RPL6P8, NXPE4, TLCD5, RP11-234N17.1, RPL5P32, RP11-692N5.2, MLC1, DRD4, FAM169BP, RP11-83M16.3, CBX3P2, RP11-24M17.3, HSPB1P1, ACTG2, MYO16, RP11-407P18.1, MEIS2, ARGFXP1, GDPD2, RP11-452G18.2, CCDC82,
SRPRB, EIF2B1, ASB10, RP11-728C8.1, FAM241B, RP11-463H24.1, IL17RB, YWHAZP3, TRIM27, TMEM191C, RPL37P15, UBE2J2, PIANP, PHTF1, RP11-438L7.3, SAC3D1, RP11-269M20.1, UBE2V1P2, RP11-543B16.1, CARM1LP, RSBN1, OVOS2P, RPL21P110, COL20A1, RP11-2C24.9,
PRDM14, DSC1, ANKRD13C-DT, RP11-587D21.1, RNF25, RP11-347J14.4, VDAC1P4, PDSS1, RP11-120B7.1, BDKRB1, REXO1L6P, GPC2, CELA2A, RPS27P27, RPL24P8, RNF223, ANXA8L1, RP11-385D13.1, CTD-3105H18.14, KRT18P60, SRSF12, ABT1, AC009302.2, CTD-2325A15.3, STRC
